fragmented meiotic spindle pole body
Schizosaccharomyces pombe, PomBase single-locus phenotype annotations

A cell phenotype in which the meiotic spindle pole body is broken into fragments.

Identifier: FYPO:0006405
Synonyms: fragmented meiotic SPB; fragmented spindle pole body during meiotic cell cycle; meiotic spindle pole body fragmentation
Parent terms: is a fragmented spindle pole body

Genes whose perturbation gives this phenotype (1):
- bqt1 (bouquet formation protein Bqt1): bqt1delta (deletion, microscopy) PMID:17632059
